Organism: Homo sapiens
Source: Harmonizome dataset GO Molecular Function Annotations 2015
Set type: molecular function

Genes (46):
- AIFM2 (AIF family member 2, ferroptosis suppressor)
- COXFA4 (cytochrome c oxidase associated subunit FA4)
- MT-ND1 (mitochondrially encoded NADH dehydrogenase 1)
- MT-ND2 (mitochondrially encoded NADH dehydrogenase 2)
- MT-ND3 (mitochondrially encoded NADH dehydrogenase 3)
- MT-ND4 (mitochondrially encoded NADH dehydrogenase 4)
- MT-ND4L (mitochondrially encoded NADH 4L dehydrogenase)
- MT-ND5 (mitochondrially encoded NADH dehydrogenase 5)
- MT-ND6 (mitochondrially encoded NADH dehydrogenase 6)
- NDUFA1 (NADH:ubiquinone oxidoreductase subunit A1)
- NDUFA10 (NADH:ubiquinone oxidoreductase subunit A10)
- NDUFA12 (NADH:ubiquinone oxidoreductase subunit A12)
- NDUFA13 (NADH:ubiquinone oxidoreductase subunit A13)
- NDUFA2 (NADH:ubiquinone oxidoreductase subunit A2)
- NDUFA3 (NADH:ubiquinone oxidoreductase subunit A3)
- NDUFA5 (NADH:ubiquinone oxidoreductase subunit A5)
- NDUFA6 (NADH:ubiquinone oxidoreductase subunit A6)
- NDUFA7 (NADH:ubiquinone oxidoreductase subunit A7)
- NDUFA8 (NADH:ubiquinone oxidoreductase subunit A8)
- NDUFA9 (NADH:ubiquinone oxidoreductase subunit A9)
- NDUFAB1 (NADH:ubiquinone oxidoreductase subunit AB1)
- NDUFAF2 (NADH:ubiquinone oxidoreductase complex assembly factor 2)
- NDUFB1 (NADH:ubiquinone oxidoreductase subunit B1)
- NDUFB10 (NADH:ubiquinone oxidoreductase subunit B10)
- NDUFB2 (NADH:ubiquinone oxidoreductase subunit B2)
- NDUFB3 (NADH:ubiquinone oxidoreductase subunit B3)
- NDUFB4 (NADH:ubiquinone oxidoreductase subunit B4)
- NDUFB5 (NADH:ubiquinone oxidoreductase subunit B5)
- NDUFB6 (NADH:ubiquinone oxidoreductase subunit B6)
- NDUFB7 (NADH:ubiquinone oxidoreductase subunit B7)
- NDUFB8 (NADH:ubiquinone oxidoreductase subunit B8)
- NDUFB9 (NADH:ubiquinone oxidoreductase subunit B9)
- NDUFC1 (NADH:ubiquinone oxidoreductase subunit C1)
- NDUFC2 (NADH:ubiquinone oxidoreductase subunit C2)
- NDUFC2-KCTD14 (NDUFC2-KCTD14 readthrough)
- NDUFS1 (NADH:ubiquinone oxidoreductase core subunit S1)
- NDUFS2 (NADH:ubiquinone oxidoreductase core subunit S2)
- NDUFS3 (NADH:ubiquinone oxidoreductase core subunit S3)
- NDUFS4 (NADH:ubiquinone oxidoreductase subunit S4)
- NDUFS5 (NADH:ubiquinone oxidoreductase subunit S5)
- NDUFS6 (NADH:ubiquinone oxidoreductase subunit S6)
- NDUFS7 (NADH:ubiquinone oxidoreductase core subunit S7)
- NDUFS8 (NADH:ubiquinone oxidoreductase core subunit S8)
- NDUFV1 (NADH:ubiquinone oxidoreductase core subunit V1)
- NDUFV2 (NADH:ubiquinone oxidoreductase core subunit V2)
- NDUFV3 (NADH:ubiquinone oxidoreductase subunit V3)

Gene set: nadh dehydrogenase activity
Catalysis of the reaction: NADH + H+ + acceptor = NAD+ + reduced acceptor. (Gene Ontology, GO_0003954)
Link: http://amigo.geneontology.org/amigo/term/GO:0003954
